# lymphocele

Organism: Homo sapiens
Source: Harmonizome dataset DISEASES Text-mining Gene-Disease Association Evidence Scores
Set type: disease
Association: gene-disease associations from automated text-mining of biomedical literature
Measurement: association by text-mining

Genes (25):
- SHC4 (SHC adaptor protein 4)
- CABIN1 (calcineurin binding protein 1)
- KLK3 (kallikrein related peptidase 3)
- MTOR (mechanistic target of rapamycin kinase)
- ANKRD11 (ankyrin repeat domain 11)
- ZNF135 (zinc finger protein 135)
- PLOD2 (procollagen-lysine,2-oxoglutarate 5-dioxygenase 2)
- PGC (progastricsin)
- IMPDH1 (inosine monophosphate dehydrogenase 1)
- NOVA2 (NOVA alternative splicing regulator 2)
- BIN1 (bridging integrator 1)
- RASA1 (RAS p21 protein activator 1)
- IGLV2-14 (immunoglobulin lambda variable 2-14)
- ALB (albumin)
- GAS6 (growth arrest specific 6)
- SP6 (Sp6 transcription factor)
- TP63 (tumor protein p63)
- LRP2 (LDL receptor related protein 2)
- IL2RA (interleukin 2 receptor subunit alpha)
- SCN10A (sodium voltage-gated channel alpha subunit 10)
- HMGA2 (high mobility group AT-hook 2)
- HLA-A (major histocompatibility complex, class I, A)
- HLA-C (major histocompatibility complex, class I, C)
- MRAP (melanocortin 2 receptor accessory protein)
- PDPN (podoplanin)
